Organism: Canis lupus familiaris
Source: Gene Ontology annotations
Aspect: biological process
Evidence codes: IEA electronic annotation

Genes annotated directly (2):
- KIF5B (kinesin family member 5B): involved in, IEA
- ZDHHC17 (zinc finger DHHC-type palmitoyltransferase 17): involved in, IEA

GO term: regulation of modification of synapse structure, modulating synaptic transmission
Any process that regulates the modification of synaptic structure and as a result regulates synaptic transmission.
Identifier: GO:0098987
Parent terms: is a modulation of chemical synaptic transmission; is a regulation of modification of synaptic structure
